Organism: Saccharomyces cerevisiae
Source: YeastEnrichr library GO Biological Process 2018
Set type: genes annotated to a Gene Ontology biological process

Genes (41):
ATG3 OSH6 VPS41 ATG31 ATG8 ATG17 HSV2 NVJ1 VAM6 ATG14 ATG15 ATG11 ATG2 VPS33 SWH1 ATG12 VAM7 VAM3 ATG1 OSH3 ATG13 ATG4 ATG10 SNX4 OSH2
ATG18 ATG9 TRS85 SHP1 ATG29 OSH7 YPT7 ATG16 KES1 ATG7 HES1 VPS30 ATG21 CDC48 VAC8 ATG5

Gene list: piecemeal microautophagy of nucleus (GO:0034727)
